microRNA set: DAPK1
Species: Homo sapiens
Database: miEAA, miRTarBase mature

microRNAs (20):
- hsa-miR-103a-3p
- hsa-miR-107
- hsa-miR-124-3p
- hsa-miR-1277-5p
- hsa-miR-130a-3p
- hsa-miR-130b-3p
- hsa-miR-190a-3p
- hsa-miR-214-3p
- hsa-miR-218-5p
- hsa-miR-301a-3p
- hsa-miR-301b-3p
- hsa-miR-34a-5p
- hsa-miR-3666
- hsa-miR-376c-3p
- hsa-miR-4295
- hsa-miR-448
- hsa-miR-454-3p
- hsa-miR-4671-3p
- hsa-miR-5011-5p
- hsa-miR-5580-3p
